extracellular ligand-gated monoatomic ion channel activity
Homo sapiens, Harmonizome dataset GO Molecular Function Annotations 2025

Link: http://amigo.geneontology.org/amigo/term/GO:0005230
Set type: molecular function
Association: gene-molecular function associations from curated gene annotations
Measurement: association by literature curation

Genes (12):
- CHRNA10 (cholinergic receptor nicotinic alpha 10 subunit)
- CHRNA9 (cholinergic receptor nicotinic alpha 9 subunit)
- GLRA1 (glycine receptor alpha 1)
- GLRA2 (glycine receptor alpha 2)
- GLRA3 (glycine receptor alpha 3)
- GLRB (glycine receptor beta)
- HTR3A (5-hydroxytryptamine receptor 3A)
- HTR3B (5-hydroxytryptamine receptor 3B)
- HTR3C (5-hydroxytryptamine receptor 3C)
- HTR3D (5-hydroxytryptamine receptor 3D)
- HTR3E (5-hydroxytryptamine receptor 3E)
- TRPV1 (transient receptor potential cation channel subfamily V member 1)
